carbohydrate binding
Candidozyma auris, Gene Ontology annotations

Binding to a carbohydrate, which includes monosaccharides, oligosaccharides and polysaccharides as well as substances derived from monosaccharides by reduction of the carbonyl group (alditols), by oxidation of one or more hydroxy groups to afford the corresponding aldehydes, ketones, or carboxylic acids, or by replacement of one or more hydroxy group(s) by a hydrogen atom. Cyclitols are generally not regarded as carbohydrates.

Identifier: GO:0030246
Synonyms: sugar binding
Parent terms: is a binding
Child terms with annotated genes: polysaccharide binding (2); monosaccharide binding (8)
Aspect: molecular function
Evidence codes: IEA electronic annotation

Genes annotated directly: enables, IEA (9):
- B9J08_001301
- B9J08_001383
- B9J08_003397
- B9J08_004015
- B9J08_005314
- CJI97_000679
- CJI97_002685
- CJI97_003286
- CJI97_005398

Further genes annotated to more specific terms (10):
B9J08_005226, B9J08_002109, B9J08_003836, B9J08_003047, CJI97_002259, CJI97_000814, B9J08_002566, CJI97_003119, B9J08_003216, CJI97_003291
